# prolactin-releasing peptide receptor binding

Organism: Sus scrofa
Source: Gene Ontology annotations
Aspect: molecular function
Evidence codes: IBA biological aspect of ancestor

Binding to a prolactin-releasing peptide receptor.

Genes annotated directly (1):
- PRLH (prolactin releasing hormone): enables, IBA

Identifier: GO:0031861
Parent terms: is a neuropeptide receptor binding
